# ETS1 (ETS proto-oncogene 1, transcription factor) (part 1 of 8)

Organism: Homo sapiens
Source: UniBind robust binding sites
Method: ChIP-seq peaks with a well-placed motif match, within 1000 bases of a transcription start site; from most of the collection's experiments

Genes with a site, most supported first (19632):
AURKAIP1, ENO1, ENO1-AS1, LZIC, NMNAT1, AL357140.2, NECAP2, GALE, TMEM222, TAF12, ENSG00000229388, S100PBP, YARS1, ADPRS, SF3A3, NDC1, TRMT13, SASS6, PRMT6, TAF13, AL356488.2, SCARNA2, RSBN1, AL137856.1, SEC22B,
POLR3C, RNF115, TARS2, LYSMD1, ENSG00000163156, VPS72, CRTC2, SLC25A44, MRPL24, RGS5, NUF2, LOC127814295, FIRRM, METTL18, KLHL20, TOR1AIP1, AL353708.3, SMG7-AS1, SMG7, SNRPE, UTP25, NSL1, TATDN3, JMJD4, SNAP47,
TTC13, ARV1, COA6, COA6-AS1, TFB2M, CNST, CDC123, NUDT5, PRPF18, NSUN6, ACBD5, AL160291.1, BMS1, HNRNPF, AL133551.1, FRA10AC1, NOC3L, ARMH3, ITPRIP, SHOC2, BBIP1, LINC00867, FAM204A, IPO7, DNAJC24,
DCDC1, ZNF408, ARHGAP1, MADD, SLC39A13, SLC39A13-AS1, KBTBD4, NDUFS3, B3GAT3, MEN1, VPS51, CFL1, BANF1, EIF1AD, POLD4, AP003419.2, NUMA1, LRRC51, LRTOMT, RPS3, SNORD15A, INTS4, HIKESHI, RPS25, TRAPPC4,
ENSG00000283704, DPAGT1, ENSG00000289124, FOXRED1, SRPRA, KDM5A, CCDC77, NINJ2, ING4, AC125494.1, ZNF384, ENSG00000289303, COPS7A, AC125494.3, ENSG00000288814, USP5, EMG1, PHB2, ENSG00000290146, CCNT1, TMBIM6, PYM1, ZC3H10, MYL6B, ARHGAP9,
XPOT, TMBIM4, ENSG00000228144, NUP107, LOC100507250, CRADD, RIC8B, ENSG00000257545, USP30, ARPC3, BRAP, ACAD10, PTPN11, PGAM5, GOLGA3, ZNF26, ZNF140, MICU2, POMP, ENSG00000289569, MRPS31, COG3, MRPS31P5, BIVM, METTL3,
IPO4, AL136295.17, RABGGTA, AL096870.6, AL096870.8, PPP2R3C, PRORP, ENSG00000258790, ACTN1, ERH, SLC39A9, COX16, ANGEL1, ATP5MJ, SPG11, GALK2, COPS2, ENSG00000259467, AP4E1, ENSG00000273674, CSNK1G1, SLC24A1, INTS14, UBL7, UBL7-DT,
C15orf40, ENSG00000288850, DET1, ENSG00000173867, MEF2A, WDR24, Z92544.2, UQCC4, TBL3, ENSG00000277602, NTHL1, TSC2, TRAF7, SNORD60, SNHG19, ENSG00000281010, ENSG00000215154, LOC652276, KCTD5, ENSG00000279901, GSPT1, CCP110, METTL9, PALB2, DCTN5,
SH2B1, AC133550.3, HIRIP3, INO80E, ARMC5, POLR2C, FBXL9P, TMEM208, NUTF2, CENPT, EDC4, NIP7, COG8, TAF1C, ZC3H18, ENSG00000289151, ZNF594, ZNF594-DT, TXNDC17, KIAA0753, LOC122526780, PHF23, TMEM102, DRG2, TMEM11,
TMEM11-DT, GOSR1, TEFM, PEX12, AP2B1, ORMDL3, LRRC3C, AC090844.2, BECN1, PSME3, MIR6781, DHX8, EFTUD2, DNAAF19, MTMR4, ENSG00000289147, SMG8, CLTC, AC091271.1, TACO1, DDX5, CEP95, PSMD12, RPL38, MRPL58,
SEPTIN9, PGS1, CYBC1, AC132938.6, CHMP1B, SNRPD1, ZNF24, RMP24, ENSG00000278986, VPS4B, PTBP1, SIRT6, ANKRD24, DPP9, RPL36, GPR108, TRIP10, XAB2, PET100, ENSG00000268400, PPAN, PPAN-P2RY11, EIF3G, DHPS, ENSG00000285589,
USE1, DDA1, MVB12A, AC010319.3, ATP13A1, ZNF599, ZNF529, ZNF529-AS1, ZNF420, AC010632.1, ZNF875, ZNF570, ZNF569, PLEKHG2, HNRNPUL1, RPS19, ZNF45, ZNF230, ZNF230-DT, ZNF224, ZNF227, ZNF235, ZNF180, SYMPK, NUCB1,
PRRG2, NOSIP, NR1H2, CTU1, ZNF805, ERVK3-1, ZNF837, ZBTB45, EIPR1, RPS7, LOC124907726, ADAM17, ENSG00000271855, SF3B6, FAM228B, GEMIN6, ACYP2, ENSG00000289065, PUS10, PEX13, TPRKB, DGUOK, INO80B, INO80B-WBP1, SNRNP200,
UNC50, COA5, DDX18, UGGT1, ENSG00000289982, MARCHF7, AC009961.1, PSMD14-DT, PSMD14, FASTKD1, DYNC1I2, RBM45, STAT1, HSPD1, NIF3L1, PPIL3, CFLAR, STK11IP, MFF, MFF-DT, COPS7B, ATG16L1, CAPN10, CAPN10-DT, MTERF4,
ENSG00000289253, THAP4, ATG4B, PSMF1, AL110114.1, MIR6869, FKBP1A, ENSG00000274322, SNRPB, IDH3B, ENSG00000228293, TRMT6, MCM8, ENSG00000286235, SNRPB2, AL034428.1, KIF3B, ENSG00000287850, ASXL1, CDK5RAP1, ENSG00000288878, CHMP4B, ZNF341-AS1, ITCH, ENSG00000289720,
TRPC4AP, SCAND1, AL035420.1, NORAD, AAR2, SNHG17, ZNF335, ADNP, ZFP64, STX16, STX16-NPEPL1, ATP5PF, GABPA, LTN1, SLX9, LINC01547, PEX26, AC016027.1, ENSG00000288683, GUCD1, SNRPD3, GGT1, Z99774.1, ENSG00000275942, MIATNB,
ENSG00000276991, THOC5, PISD, EIF3D, GGA1, ENSG00000100101, NOL12, TOMM22, ENSG00000228274, MTMR14, RPL32, RBSN, ENSG00000289750, EFHB, RAB5A, RPL15, NKIRAS1, ENSG00000186448, ENSG00000233509, KIF9, KLHL18, RPL29, DCP1A, CGGBP1, C3orf38,
ISY1, ISY1-RAB43, ENSG00000288996, RPL32P3, MRPL3, LOC105374114, SERP1, EIF2A, SSR3, PDCD10, TTC14, TTC14-DT, ENSG00000272721, ALG3, EEF1AKMT4, EEF1AKMT4-ECE2, OPA1, EEF1A1P23, NCBP2, NCBP2AS2, RUBCN, SH3BP2, BOD1L1, MIR5091, CEP135,
UTP3, NUP54, ENSG00000286074, MTTP, TRMT10A, GSTCD, INTS12, CYP4V2, FLJ38576, RAD1, BRIX1, SKP2, LMBRD2, RPL37, SLC38A9, SMIM15, ENSG00000251279, NSA2, GFM2, XRCC4, TMEM167A, WDR36, AC008572.1, SAR1B, DDX46,
LARS1, HMGXB3, TIGD6, PANK3, FAF2, TRIM41, EXOC2, ENSG00000271727, ZNF165, AL121944.1, CCND3, MRPS10, WASF1, CDC40, HDDC2, ECHDC1, TBPL1, LOC128092253, BCLAF1, LOC124901408, DCPH1, RMND1, ENSG00000235944, ENSG00000291099, LSM5,
NUDCD3, AC004854.2, PURB, FASTKD4, PMS2P3, SDHAF3, ZNF394, ZSCAN25, SRRT, PSMC2, WASL, WASL-DT, TNPO3, TPI1P2, ZC3HC1, CYREN, AC083862.3, MTMR9, AF131216.4, PCM1, CCAR2, CHMP7, INTS9, HMBOX1, ERLIN2,
LOC102723701, THAP1, ENSG00000286837, FNTA, AC064807.3, ATP6V1H, RPS20, SNORD54, ENSG00000253603, YTHDF3, ENSG00000270673, VCPIP1, C8orf44-SGK3, NDUFB9, TATDN1, JRK, MINCR, ZNF696, EXOSC4, AC109322.1, ENSG00000290230, ZNF7, DMAC1, HAUS6, STOML2,
SPTLC1, IPPK, ZNF169, LINC02603, ERCC6L2-AS1, ERCC6L2, TMEM245, LRSAM1, RPL12, DPM2, PTGES2, PTGES2-DT, SURF6, REXO4, EIF2S3, TAB3, LAS1L, CDK11A, ENSG00000227775, WRAP73, LRRC47, KLHL21, PHF13, DFFA, MTOR,
SZRD1, MICOS10, ENSG00000158747, MICOS10-DT, ENSG00000270136, LYPLA2, ENSG00000284657, EYA3, MED18, RCC1, SNHG3, YRDC, C1orf122, AKIRIN1, CAP1, ZMPSTE24, ENSG00000259943, DMAP1, MMACHC, CCDC163, FAF1, CDKN2C, TM2D1, ITGB3BP, EFCAB7,
SERBP1, CRYZ, TYW3, ZZZ3, DR1, ENSG00000223745, ALG14, SLC35A3, AC118553.1, ENSG00000283761, TXNIP, CDC42SE1, PSMB4, DPM3, TRIM46, KRTCAP2, SSR2, LOC105371729, TMEM79, SMG5, GPATCH4, PIGM, NDUFS2, AL592295.4, AL592295.5,
DUSP12, TMCO1, ENSG00000224358, TIPRL, DARS2, CENPL, ZBTB37, GAS5, SWT1, TRMT1L, PPP1R15B, ENSG00000288934, MDM4, RBBP5, AIDA, BROX, NVL, LOC124904530, DISC1, LINC01132, RBM34, ENSG00000289114, B3GALNT2, ADSS2, SH3BP5L,
MIR3124, TAF3, DCLRE1C, PDSS1, SELENOOLP, ENSG00000279212, CUL2, ZNF25, ZNF25-DT, TFAM, EIF4EBP2, ECD, FAM149B1, MRPS16, ENSG00000227540, SEC24C, LOC124902453, POLR3A, ENTPD1-AS1, ZNF518A, AC021037.1, R3HCC1L, BTRC, NFKB2, ZDHHC6,
VTI1A, TIAL1, C10orf143, GLRX3, RIC8A, RPLP2, CTR9, C11orf58, RPS13, SAAL1, ENSG00000255254, HPS5, GTF2H1, TSG101, ENSG00000289499, FANCF, ALKBH3, ENSG00000246250, CSTPP1, SSRP1, SELENOH, ENSG00000254732, CPSF7, SDHAF2, ENSG00000256591,
TMEM258, FEN1, MIR611, TUT1, ENSG00000255508, INTS5, OTUB1, FIBP, SLC29A2, PPP1CA, AIP, C11orf24, LOC105369363, IGHMBP2, MRPL21, FCHSD2, C2CD3, PPME1, FAM76B, CEP57, MTMR2, ATM, BUD13, BUD13-DT, UBE4A,
DDX6, AP004609.3, VPS11, LOC124902769, ZNF202, ENSG00000290080, NINJ2-AS1, WNK1, ITFG2-AS1, ITFG2, ENSG00000258325, FERRY3, RAD51AP1, GAPDH, C12orf57, RNU7-1, U47924.2, DDX47, IPO8, AC012673.1, ALG10, ALG10B, CPNE8, SENP1, PFKM,
KMT2D, COX14, AC074032.1, AC068987.2, TMDD1, ATG101, EIF4B, MYG1, MYG1-AS1, AAAS, SMUG1, RPS26, AC034102.3, MARS1, MIRLET7IHG, AC048341.2, MDM2, ATXN7L3B, AC025257.1, NDUFA12, LTA4H, ACTR6, ENSG00000257489, GOLGA2P5, ALDH1L2,
WASHC4, APPL2, AC078874.1, POLR3B, PWP1, RPL6, FBXW8, PRKAB1-AS1, PRKAB1, DENR, ABCB9, OGFOD2, ENSG00000256028, SNRNP35, GTF2H3, EIF2B1, SFSWAP, PXMP2, POLE, ENSG00000256632, ZNF605, LOC124903064, HMGB1, USPL1, SLC25A15,
VWA8, VWA8-AS1, MED4, VPS36, DIS3, PIBF1, NDFIP2, NDFIP2-AS1, ERCC5, LIG4, PCID2, CUL4A, METTL17, CHD8, KLHL28, TOGARAM1, DNAAF2, MAPK1IP1L, AP5M1, EXOC5, ARID4A, PSMA3-AS1, PPP2R5E, ENSG00000261242, ADAM21,
SYNJ2BP, SYNJ2BP-COX16, MED6, ZFYVE1, ABCD4, CIPC, ENSG00000259164, TMED8, SAMD15, AHSA1, VIPAS39, ENSG00000279140, EMC7, PGBD4, NOP10, NUTM1, AQR, TSLIG3B, FSIP1, LOC105370941, UBR1, GOLM2, ENSG00000289277, SECISBP2L, GABPB1,
ENSG00000244879, GABPB1-IT1, SPPL2A, PIGB, PIGBOS1, LINC03065, SNX1, SNAPC5, MIR4512, HEXA, HEXA-AS1, ENSG00000260729, BBS4, HIGD2B, STOML1, ULK3, SNUPN, FBXO22, BTBD1, MIR4515, AC106028.2, AC106028.4, SNRPA1, SNRPA1-DT, TM2D3,
ENSG00000289028, MRPL28, RHOT2, EME2, MRPS34, PRSS27, SRRM2, SRRM2-AS1, LOC101929566, ZNF174, ZSCAN32, ENSG00000140650, TMEM186, NUBP1, ENSG00000289073, CLEC16A, NTAN1, NDUFAB1, ZKSCAN2, ZKSCAN2-DT, ATXN2L, AC145285.3, CD2BP2, ENSG00000260219, PRR14,
FBXL19, FBXL19-AS1, SETD1A, AC135048.3, ZNF668, ZNF646, AC026471.1, E2F4, NFAT5, MIR1538, DDX19A, DDX19A-DT, ADAT1, COX4I1, EMC8, ZNF276, CRK, MYBBP1A, PFN1, C1QBP, DERL2, MIS12, MPDU1, MPDU1-AS1, SMCR8,
TOP3A, B9D1, MAPK7, TNFAIP1, IFT20, PSMD11, CWC25, MIR4727, NKIRAS2, GHDC, VPS25, RPL27, TMEM101, NMT1, DCAKD, ENSG00000262879, LRRC46, MRPL10, UBE2Z, ENSG00000248278, SNF8, ENSG00000289021, NME1-NME2, NME1, SUPT4H1,
USP32, CASKIN2, TSEN54, JMJD6, METTL23, ENDOV, RNF213-AS1, AC120024.1, DUS1L, ZNF397, INO80C, ENSG00000267140, ENSG00000289891, ARK2N, C18orf32, AC100778.3, MIR1539, ELAC1, ENSG00000267699, POLI, ENSG00000277324, TMX3, ZNF407, ZNF407-AS1, CIRBP,
RPS15, SLC39A3, ENSG00000267001, TJP3, UBXN6, AC011498.1, CATSPERD, LONP1, ZNF414, ENSG00000267986, ZNF317, ENSG00000196605, YIPF2, TIMM29, PRKCSH, ODAD3, ZNF791, ZNF490, FAM32A, CHERP, AC008764.6, BABAM1, ENSG00000269307, UBA52, COPE,
DDX49, ENSG00000064489, RFXANK, ENSG00000213999, BORCS8, SUGP1, MAU2, TSSK6, NDUFA13, ENSG00000258674, POP4, DPY19L3, DPY19L3-DT, LIN37, ZFP14, ZNF461, ZNF567, ENSG00000225975, ZNF850, ZNF850-DT, ZNF568, ZNF546, ZNF155, ZNF226, AC138470.2,
GEMIN7, FBXO46, PRKD2, LOC124904731, CARD8, CARD8-AS1, ODAD1, LMTK3, RPS11, VRK3, ZNF473, ZNF581, U2AF2, ZNF787, ZNF773, ZNF416, ZNF530, ZNF586, ZNF606, ZNF606-AS1, LOC124904784, ZSCAN22, LOC105372480, ZNF497, ENSG00000252211,
ENSG00000268230, ENSG00000269054, SLC27A5, AC012313.9, RPL23AP79, RNASEH1, RNASEH1-DT, ENSG00000286905, RRM2, NOL10, RN7SL832P, LDAH, ASXL2, TMEM214, WDR43, SLC30A6, SLC30A6-DT, RMDN2, PRKCE, MTIF2, MDH1, WDPCP, ACTR2, ENSG00000273763, PPP3R1,
APLF, FBXO48, MRPL53, AUP1, HTRA2, RETSAT, ELMOD3, USP39, EIF2AK3, RPIA, KANSL3, TSGA10, LIPT1, ENSG00000273155, CHCHD5, ACTR3, DBI, C2orf76, NIFK, ORC4, MBD5, MMADHC, MMADHC-DT, STAM2, AC079790.2,
METTL5, SP3, MTX2, CWC22, ZC3H15, HIBCH, CCDC150, ENSG00000282836, HSPE1, HSPE1-MOB4, BZW1, BZW1-AS1, NDUFS1, EEF1B2, ATIC, RPL37A, RPL37A-DT, ARPC2, USP37, CNOT9, CNPPD1, ENSG00000290093, MIR153-1, EIF4E2, TIGD1,
MIR5001, ASB1, AC016999.1, COPS9, RBCK1, FAM110A, MRPS26, UBOX5, FASTKD5, CRLS1, MCM8-AS1, SMIM26, ENSG00000284776, NAA20, XRN2, AL117332.1, XKR7, EDEM2, SNHG11, YWHAB, AL008725.1, DNTTIP1, WFDC3, MTG2, ENSG00000289537,
ADRM1, RTEL1-TNFRSF6B, RTEL1, RWDD2B, CFAP298, CFAP298-TCP10L, MORC3, AP000692.2, MCM3AP, YBEY, BCL2L13, HIRA, MRPL40, UFD1, CDC45, SNAP29, PI4KA, PPIL2, TOP3B, RNF185, MIR3928, MCM5, ADSL, ENSG00000284431, TRMU,
TUBGCP6, ENSG00000288871, RAD18, SETD5, VHL, SEC13, CHCHD4, TMEM43, XPC, LSM3, ULK4, ELP6, CCDC51, TMA7, USP4, APEH, GNAI2, TMEM115, MANF, ENSG00000288988, ABHD14B, GLYCTK, ENSG00000174840, AC092418.2, ARF4,
PSMD6, EOGT, ENSG00000244513, SHQ1, ARL6, ARHGAP31, TIMMDC1, ENSG00000272662, WDR5B, ENSG00000242531, WDR5B-DT, ZNF148, ENSG00000289324, RUVBL1, RPN1, TOPBP1, ENSG00000291042, ANAPC13, CEP63, ENSG00000288700, MRPS22, ATR, U2SURP, U2SURP-AS1, PLSCR1,
COMMD2, ENSG00000290079, ENSG00000240875, CCNL1, AC092944.1, GFM1, PIK3CA, PIK3CA-DT, NDUFB5, MRPL47, ENSG00000288698, EIF2B5, EIF4A2, AC112907.3, LPP, LSG1, FBXO45, WDR53, SENP5, ENSG00000289446, ZNF721, PIGG, BLOC1S4, ACOX3, TRMT44,
ZBED11, ENSG00000288606, TMEM33, ENSG00000249771, EXOC1, UBA6, UBA6-DT, ANKRD17, RCHY1, THAP6, CCNI, ENSG00000289496, PLAC8, HELQ, MRPS18C, RPL34, RPL34-DT, ZGRF1, LARP7, OTUD4, RPS3A, GATB, FBXW7, MIR4453HG, MIR4453,
TMEM154, ARFIP1, TIGD4, ETFDH, C4orf46, PPID, TMA16, ENSG00000271538, ENSG00000248925, PDCD6, PDCD6-AHRR, NSUN2, SRD5A1, GOLPH3, ENSG00000272086, ARL15, ENSG00000288957, KIF2A, PIK3R1, AP3B1, AC026726.1, COX7C, TMEM161B, TMEM161B-DT, GIN1,
PPIP5K2, FBXL17, ENSG00000286503, ATG12, AP3S1, SRFBP1, SEC24A, HNRNPA0, HSPA9, WDR55, DIAPH1, ENSG00000228737, FBXO38, ENSG00000247199, GRPEL2, ENSG00000285736, RPS14, RBM22, CLINT1, TTC1, Y_RNA, RARS1, CPEB4, MGAT1, ENSG00000280161,
ZFP62, RACK1, SNORD95, RIPK1, ENSG00000272277, FAM50B, SLC35B3, ENSG00000285219, FAM8A1, ENSG00000286885, ZKSCAN3, ZSCAN12, PPP1R11, LINC02569, APOM, BAG6, RGL2, ENSG00000289100, C6orf89, TOMM6, PEX6, KLHDC3, MEA1, CENPQ, MMUT,
ZNF451, COX7A2, ENSG00000111850, ORC3, RARS2, AKIRIN2, MAP3K7, ATG5, GTF3C6, CCDC28A, CCDC28A-AS1, VTA1, NMBR, PACRG, PRKN, ERMARD, DYNLT2, PSMB1, PDCD2, DNAAF5, PRKAR1B, INTS1, PSMG3, PSMG3-AS1, ACTB,
RNF216, ENSG00000290835, RPA3, UMAD1, ENSG00000283549, SP4, ENSG00000290069, KBTBD2, MPLKIP, SUGCT, COA1, DBNL, ENSG00000288746, YKT6, HUS1, LOC100996437, RABGEF1, AC027644.3, DMTF1, DMTF1-AS1, ENSG00000105793, ENSG00000280440, GATAD1, TMBIM7P, ZNF655,
ENSG00000272647, ZNF3, PPP1R35, PPP1R35-AS1, PLOD3, ZNHIT1, PRKRIP1, RINT1, SLC35B4, MRPS33, SSBP1, WEE2-AS1, ZNF398, ZNF425, RN7SL521P, LINC01003, POLR3D, MIR320A, ELP3, UBXN8, BRF2, TGS1, TMEM68, MYBL1, RMDN1,
DPY19L4, ENSG00000202360, AC068228.3, C8orf76, CYRIB, ENSG00000272172, PUM3, ENSG00000289552, SAXO1, RRAGA, NFX1, PIGO, PIGO-AS1, CLTA, TOMM5, ENSG00000256966, DCAF10, UBQLN1, UBQLN1-AS1, TUT7, SECISBP2, ERP44, INVS, TEX10, ZNF189,
MRPL50, DNAJC25, DNAJC25-GNG10, LRRC37A5P, SNX30, SNX30-DT, FBXW2, B3GALT9, RABEPK, URM1, SPOUT1, ASB6, TOR1B, TOR1A, RNU6ATAC, UBAC1, PPEF1, MBTPS2, PRAF2, RPS4X, PGK1, TCEAL8, SLC25A53, NKAP, ENSG00000282933,
SDF4, B3GALT6, CDK11B, FO704657.1, MORN1, RER1, PARK7, BX284668.6, ENSG00000290122, RCC2, ENSG00000290096, MUL1, LINC00339, LINC01635, ENSG00000289694, RPL11, ELOA, RPA2, KHDRBS1, UTP11, ZNF684, PPIH, EBNA1BP2, CFAP57, MIR6733,
DYNLT4, ENSG00000290041, BTBD19, SCP2, CPT2, MAGOH, MAGOH-DT, TTC4, JAK1, MIER1, LRRC40, SRSF11, USP33, EXTL2, PRPF38B, ENSG00000290126, GNAI3, ENSG00000290117, STRIP1, LOC105378895, ST7L, CAPZA1, HIPK1, HIPK1-AS1, RNVU1-14,
AC245014.3, SF3B4, OTUD7B, APH1A, C1orf54, MLLT11, MRPL9, OAZ3, RPS27, TPM3, UBAP2L, LTAP1, SCAMP3, FDPS, MSTO1, ARHGEF2, ENSG00000289593, IQGAP3, USF1, ENSG00000289121, SDHC, SCYL3, METTL13, PIGC, CACYBP,
LOC105371622, AXDND1, NPL, TPR, ODR4, ELK4, PPP2R5A, RRP15, MIA3, FBXO28, SDE2, ENSG00000289341, ACBD3, COG2, TOMM20, SNORA14B, HEATR1, MTR, ENSG00000290683, WDR37, GDI2, AL596094.1, DHTKD1, MEIG1, MINDY3,
WAC, ENSG00000254635, MTPAP, CSGALNACT2, CSGALNACT2-DT, CSTF2T, UBE2D1, DDX50, DDX21, BMS1P4-AGAP5, GLUD1P3, BMS1P4, ENSG00000290737, ANXA11, TM9SF3, HIF1AN, KAZALD1-DT, LDB1, NOLC1, ENSG00000166272, MXI1, WDR11, WDR11-DT, NSMCE4A, TUBGCP2,
ZNF511, ZNF511-PRAP1, BET1L, TSSC4, ZNF195, RRP8, ILK, AC091564.2, TAF10, ZNF143, ZNF143-AS1, ZBED5, ZBED5-AS1, BTBD10, AC021269.3, EIF3M, TTC17, AC087276.2, NR1H3, ACP2, PSMC3, AGBL2, TIMM10, ZFP91, ENSG00000255073,
FAM111A, MRPL16, PRPF19, ENSG00000257052, VPS37C, TMEM216, INCENP, AP002793.1, FERMT3, PRDX5, TRMT112, CDCA5, ZFPL1, SIPA1, RNASEH2C, KLC2, LOC124902694, AP001885.2, RPS6KB2, FADD, CTTN, ENSG00000246889, ARAP1, ALG8, KCTD21-AS1,
CCDC90B, ENSG00000255234, DLG2, TMEM126B, CTSC, LOC101929174, MED17, TMEM123, CWF19L2, NPAT, PAFAH1B2, ENSG00000254678, HSPA8, AP000926.2, FYRD1, MSANTD2, MSANTD2-AS1, CRACR2A, ENSG00000283138, C1RL, C1RL-AS1, LOC105369728, ENSG00000291107, ITPR2, INTS13,
FGFR1OP2, RESF1, ENSG00000255760, PRKAG1, BCDIN3D, PFDN5, ENSG00000288663, PCBP2, ATP5MC2, NACA, MIRLET7I, LINC01465, ZFC3H1, THAP2, TBC1D15, METAP2, ELK3, WASHC3, SART3, KCTD10, UBE3B, GIT2, DYNLL1, SRSF9, MLEC,
ANAPC5, PSMD9, ENSG00000256950, AC069503.4, VPS33A, ENSG00000256861, DDX55, ALG5, TPT1, ENSG00000170919, RB1, RB1-DT, CAB39L, SETDB2, TRIM13, MIR3613, ENSG00000250299, ENSG00000273784, SUGT1, SUGT1-DT, STK24, ENSG00000224418, POGLUT2, BIVM-ERCC5, ABHD13,
ING1, CDC16, CHAMP1, TOX4, RAB2B, ENSG00000259003, ENSG00000259054, MRPL52, NRL, DCAF11, TM9SF1, ENSG00000288820, PNN, PNN-AS1, MIS18BP1, KLHDC2, ARF6, GMFB, CHURC1-FNTB, CHURC1, ATP6V1D, EIF2S1, EXD2, SRSF5, ZNF410,
GTF2A1, GTF2A1-AS1, TDP1, PSMC1, GOLGA5, PAPOLA, ENSG00000260806, EIF5, ENSG00000291313, EMC4, ZNF106, ARPP19, RSL24D1, BNIP2, ENSG00000259238, PPIB, TRIP4, PDCD7, DPP8, AAGAB, IQCH, ARID3B, MAN2C1, ENSG00000260274, ST20-MTHFS,
ENSG00000288604, AP3S2, NGRN, ENSG00000275674, BLM, CRTC3-AS1, ENSG00000272888, CHD2, MIR3175, TTC23, LRRC28, LUC7L, ANTKMT, IFT140, MAPK8IP3, PAQR4, TIGD7, ZNF75A, NAA60, ENSG00000263212, ALG1, NAGPA, BFAR, NFATC2IP, MIR762HG,
MIR4519, RUSF1, RUSF1-DT, LONP2, ENSG00000288801, CIAPIN1, COQ9, CFAP20, ENSG00000260927, CIAO2B, CES2, GFOD2, PLA2G15, PDF, NQO1, NQO1-DT, EXOSC6, LINC01572, MON1B, DYNLRB2, ENSG00000259867, C16orf46, ENSG00000245059, KLHDC4, RNF166,
CHMP1A, SPATA33, CDK10, LINC02166, MC1R, WDR81, OVCA2, AC090617.10, ZZEF1, CYB5D2, RNF167, SLC25A11, ZFP3, ZFP3-DT, DHX33, ENSG00000262099, SLC16A13, ELP5, CTDNEP1, GPS2, SCO1, ADPRM, ELAC2, COX10, COX10-DT,
PIGL, POLDIP2, VMA12, ENSG00000258924, PIGW, MYO19, RPL23, SNORA21, STARD3, ERBB2, PGAP3, HSD17B1-AS1, G6PC3, DBF4B, KANSL1, KANSL1-AS1, SP2, ENSG00000264920, FAM117A, KAT7, LRRC59, AC005920.1, AC005920.3, SRSF1, ENSG00000266086,
ENSG00000279069, TEX2, POLG2, COG1, GRB2, SNHG20, SEC14L1, SCARNA16, MIR6516, CCDC137, OXLD1, ASPSCR1, SLC16A3, YES1, MYL12A, AP005329.3, RIOK3, TRAPPC8, AC009831.1, PIK3C3, HDHD2, TXNL1, NARS1, ATP8B1-AS1, CTDP1,
CTDP1-DT, AC068473.5, POLRMT, SBNO2, NDUFS7, TIMM13, GNA15-DT, CLPP, AC011491.3, ZNF121, ZNF561, ZNF561-AS1, FBXL12, WDR83OS, ENSG00000269590, STX10, IER2, C19orf53, AC008686.1, MIR27A, MIR23A, MIR24-2, NDUFB7, ADGRE3, ZNF333,
SLC35E1, LOC105372295, GDF15, ENSG00000266904, ZNF56P, LINC00662, LINC02987, UBA2, LOC124904695, ALKBH6, ENSG00000248101, LOC101927572, ZNF829, CATSPERG, PSMD8, RPS16, SUPT5H, ZNF221, ZNF222, ENSG00000267022, ENSG00000267144, ZNF284, CLPTM1, QPCTL, SNRPD2,
CCDC9, AC008532.1, NOP53, GYS1, RUVBL2, JOSD2, ZNF350, PPP2R1A, ZNF480, AC010320.3, ZNF83, ZNF331, EPN1, AC008735.2, ZSCAN5A, ZSCAN5A-AS1, ZNF460, ZNF460-AS1, ZNF419, ENSG00000268107, ZNF549, ZNF417, ENSG00000269476, ZNF256, ZNF544,
ENSG00000283515, RPS5, MIR4754, ZNF324B, NBAS, DDX1, SMC6, GEN1, LINC01376, MIR4757, WDR35, WDR35-DT, ITSN2, OST4, ZNF513, PPM1G, ZNF512, ENSG00000259080, CCDC121, GPN1, YIPF4, BIRC6, NDUFAF7, CEBPZ, SRSF7,
AC010883.3, SRBD1, ERLEC1, ENSG00000115239, FANCL, AC007250.1, SNRNP27, CCT7, ENSG00000257800, TGOLN2, ENSG00000290110, CHMP3, CNOT11, POLR1B, AC110769.2, RALB, ERCC3, AC068282.1, NFE2L2, ITGAV, GLS, GTF3C3, SF3B1, MOB4, TYW5,
MAIP1, KCTD18, CLK1, STRADB, TRAK2, CYP20A1, ENSG00000289294, STK16, GLB1L, TRIP12, FBXO36, INPP5D, HJURP, COPS8, COPS8-DT, ZCCHC3, TRIB3, ZNF343, TMEM230, SHLD1, RALY, RALY-AS1, ENSG00000235214, EIF6, CPNE1,
RBM12, RAB5IF, MANBAL, PPP1R16B, OSER1, OSER1-DT, STK4, STK4-DT, SYS1, SYS1-DBNDD2, SLC35H1, LOC124904917, UBE2V1, STMN3, TPD52L2, ENSG00000268858, MRPL39, VPS26C, AP001412.1, ETS2, WDR4, PDXK, MED15, TFIP11, TFIP11-DT,
AP1B1, ENSG00000290778, ASCC2, PRR14L, RPL3, SNORD43, MIEF1, TNRC6B, ST13, XPNPEP3, ACO2, PHF5A, PMM1, SNU13, C22orf46P, TCF20, ENSG00000182057, TRNT1, SETMAR, THUMPD3, AC026191.1, THUMPD3-AS1, TADA3, ARPC4, ARPC4-TTLL3,
EMC3, ENSG00000291224, EAF1, METTL6, DPH3, OXNAD1, AZI2, ZCWPW2, ENSG00000283563, CNOT10, VILL, RPSA, ZNF621, NBEAL2, SMARCC1, HEMK1, ACY1, ENSG00000272146, SLC25A26, SENP7, PCNP, RPL24, ENSG00000244119, SLC35A5, ATG3,
POGLUT1, POLQ, MBNL1, MBNL1-AS1, SLC33A1, ENSG00000284952, LOC105374174, TIPARP, TERC, Telomerase-vert, KLHL6, LPP-AS2, LOC124909475, ENSG00000232065, RNF4, TMEM128, ENSG00000289032, YTHDC1, ANKRD17-DT, G3BP2, SDAD1, PYURF, PIGY, PIGY-DT, HERC3,
UBE2D3, GAR1, GAR1-DT, ARLN, MAD2L1, ENSG00000250938, CASP3, FRG1, FRG1-DT, BRD9, TRIP13, ENSG00000188002, SDHAP3, MED10, ENSG00000287031, OTULIN, OTULIN-DT, SUB1, NIPBL-DT, NIPBL, NUP155, WDR70, ENSG00000251131, ENSG00000177738, ANXA2R,
C5orf34, AC114956.1, SREK1IP1, CWC27, ZFYVE16, ENSG00000289317, CCNH, ENSG00000285190, AC009126.1, LNPEP, RAPGEF6, RAD50, PAIP2, TMCO6, RNF14, TCOF1, MFAP3, FAM114A2, UBLCP1, ENSG00000288764, MAT2B, LINC01366, RPL26L1, RPL26L1-AS1, LINC01962,
ENSG00000250222, SERPINB1, PAK1IP1, C6orf52, JARID2, NUP153, ENSG00000272269, E2F3, ABT1, H4C9, ENSG00000290032, AL358933.1, ZSCAN16-AS1, ZKSCAN4, TRIM26, DDX39B, DDX39B-AS1, SNORD84, NFKBIL1, ATP6V1G2, ATP6V1G2-DDX39B, SKIC2, NELFE, SLC39A7, RXRB,
VPS52, RPS18, DAXX, SNRPC, TAF11, OARD1, NFYA, PEX39, CUL7, TRAM2, TRAM2-AS1, CYB5R4, SNX14, UFL1, ENSG00000233797, CCNC, SNX3, ENSG00000286562, FIG4, AK9, REV3L, TRAF3IP2-AS1, CEP85L, PEX3, ADAT2,
RNA5SP221, SF3B5, PPIL4, MTRF1L, TFB1M, SFT2D1, LOC100289495, WDR27, C6orf120, ENSG00000285733, TBP, RAC1, CCDC126, SEPTIN7, SEPTIN7-DT, RALA, AC004837.4, ENSG00000188185, POLM, CCM2, CHCHD2, TMEM248, RFC2, GTF2I, RCC1L,
STYXL1, MDH2, TMEM243, MTERF1, LOC112267986, PEX1, RBM48, TECPR1, PDAP1, BUD31, ZKSCAN1, TRAPPC14, FIS1, DNAJC2, ENSG00000228393, DOCK4, ZNF277, RBM28, RNU7-27P, CALU, LINC-PINT, STMP1, MTPN, ZNF862, ABCB8,
CDK5, SLC4A2, CHPF2, XRCC2, ERI1, PPP2CB, TACC1, RRS1, RRS1-DT, ENSG00000245910, GDAP1, AC103952.1, NBN, VIRMA, VIRMA-DT, RPL30, ENSG00000288752, POLR2K, NSMCE2, WASHC5, ENSG00000253720, AC083843.2, ENSG00000289405, GLI4, ZNF623,
ZNF251, RPL8, MIR6850, COMMD5, RPS6, CAAP1, IFT74, PLAA, APTX, CREB3, TLN1, MIR6853, SPAG8, EXOSC3, ENSG00000289031, MIRLET7A1HG, AOPEP, AL157936.1, POLE3, C9orf43, CDK5RAP2, PSMB7, RPL35, ARPC5L, GAPVD1,
ZBTB43, CDK9, MIR3960, MIR2861, TRUB2, COQ4, PTPA, AL161785.2, NUP214, SETX, PMPCA, ENTR1, FBXW5, C8G, EXD3, NOXA1, GEMIN8, CCDC22, ENSG00000230216, SNX12, CSTF2, PSMD10, ATG4A, CUL4B, ACAP3,
MRPL20, FAAP20, C1orf174, LINC01134, NOL9, TAS1R1, ZBTB17, DDOST, ECE1, USP48, PNRC2, SYF2, AL031432.4, ENSG00000289452, TRNAU1AP, YTHDF2, ENSG00000289291, RBBP4, TSLIG1, TMEM35B, ENSG00000284773, MEAF6, MTF1, NFYC, IPO13,
ENSG00000288573, RNU5E-6P, KLHL27, NSUN4, STIL, CC2D1B, AL513218.2, MYSM1, DNAI4, ENSG00000289394, ANKRD13C, ANKRD13C-DT, PRKACB, DNTTIP2, RWDD3, RWDD3-DT, STXBP3, LRIF1, AL360270.3, TAFA3, DCLRE1B, AP4B1, SIKE1, MAN1A2, LIX1L-AS1,
RBM8A, ENSG00000280778, ENSG00000289565, VPS45, ENSG00000285184, MCL1, SETDB1, MINDY1, PRUNE1, PSMD4, ILF2, ASH1L, GON4L, ARHGEF2-AS2, METTL25B, ISG20L2, ETV3, IFI16, COPA, NCSTN, UHMK1, ALDH9A1, ENSG00000215838, CD247, BLZF1,
NME7, GORAB, GORAB-AS1, C1orf220, TOR1AIP2, TIMM17A, C1orf74, SMYD2, DISP1, COQ8A, TRIM11, AL139288.1, ERO1B, FBH1, ANKRD16, PFKFB3, UPF2, PHYH, ARL5B, MASTL, YME1L1, RAB18, ITGB1, ITGB1-DT, ZNF22-AS1,
ZNF22, ADO, CTNNA3, TACR2, GHITM, ATAD1, CFL1P1, STAMBPL1, TNKS2, TNKS2-DT, PAWRP1, KAZALD1, ENSG00000288844, PDCD11, ATP5MK, ABLIM1, INPP5F, ATE1, ENSG00000226864, PLEKHA1, C10orf88, SIRT3, PSMD13, SIGIRR, CARS1,
AC108448.3, TRIM21, ENSG00000291144, ARFIP2, TIMM10B, ENSG00000283977, TRIM66, RPL27A, ZDHHC13, PRMT3, ARL14EP, ARL14EP-DT, RAG1, TRAF6, ENSG00000280331, PEX16, CLP1, FAM111A-DT, LOC100422399, FADS2, MTA2, SNORA57, CSKMT, ENSG00000255432, C11orf98,
LBHD1, UQCC3, COX8A, ENSG00000256100, TRPT1, NUDT22, SF1, ENSG00000269038, AP003068.3, ZNHIT2, ENSG00000278952, ZNRD2, ENSG00000260233, KAT5, SART1, KDM2A, RNF121, XNDC1N, XNDC1N-ZNF705EP-ALG1L9P, LAMTOR1, ANAPC15, MRPL48, ENSG00000255507, ANKRD42, ANKRD42-DT,
CHORDC1, ENSG00000280367, FUT4, TMEM123-DT, CEP164, AP000892.1, ARHGEF12, ROBO3, CCDC15, CCDC15-DT, DDX25, PUS3, FLI1, SNX19, RAD52, DCP1B, AC005342.1, PARP11, TIGAR, NCAPD2, MRPL51, M6PR, RNU7-60P, ETV6, H4C16,
WBP11, C12orf60, ARHGDIB, PYROXD1, RECQL, GOLT1B, AC087239.1, ENSG00000289928, TM7SF3, CAPRIN2, LINC00941, AC010198.1, AMN1, AMN1-AS1, ENSG00000257718, ARID2, ENSG00000289229, DDX23, TUBA1A, TUBA1C, ENSG00000258101, RACGAP1, SMARCD1, TFCP2, CSAD,
ZNF740, ENSG00000144785, CNPY2, TSFM, CTDSP2, RXYLT1, LEMD3, LOC124902953, LLPH, LLPH-DT, UBE2N, UQCC6, CORO1C, C12orf76, SPRING1, RNFT2, RAB35, RAB35-AS1, POP5, ENSG00000286586, VPS37B, ARL6IP4, TMED2, ENSG00000247373, EP400,
CHFR, ENSG00000236617, ZNF268, SAP18, LOC124900339, MIPEP, PCOTH, PARP4, RPL21, ENSG00000234772, ENSG00000275294, PAN3, EXOSC8, MTRF1, NUFIP1, GPALPP1, ZC3H13, CPB2-AS1, SUCLA2, NUDT15, CLN5, ENSG00000283208, TM9SF2, ENSG00000203441, GGACT,
FGF14-IT1, FGF14-AS2, TPP2, ARHGEF7, AL353704.1, TEP1, NGDN, EMC9, SCFD1, FKBP3, FANCM, ENSG00000289531, JKAMP, L3HYPDH, ZBTB25, ZBTB1, DCAF5, ACOT2, COQ6, FAM161B, TMED10, AL691403.2, GPATCH2L, AC016526.4, POMT2,
GSTZ1, SPTLC2, UBR7, GON7, WARS1, WDR25, PPP2R5C, ENSG00000259088, KNSTRN, KNL1, NDUFAF1, RPAP1, MFAP1, BLOC1S6, ENSG00000260170, USP8, MAPK6, LEO1, NEDD4, POLR2M, RPS27L, CLPX, ADPGK, ADPGK-AS1, CLK3,
AC100835.1, MPI, MTHFS, AC015871.7, TLNRD1, RPS17, ENSG00000278013, ENSG00000284803, ENSG00000176700, ENSG00000291159, SEC11A, FANCI, POLG, POLG-DT, ENSG00000289200, CIAO3, TSR3, GNPTG, ZNF263, SLX4, RSL1D1, ENSG00000263307, KNOP1, IQCK, ERI2,
UBFD1, EARS2, PPP4C, ZNF48, ZNF747, ZNF747-DT, ENSG00000261459, CHD9, ARL2BP, CFAP263, GINS3, AC009118.2, CMTM3, ATP6V0D1, ATP6V0D1-DT, CTCF, LOC100505942, PSMB10, SLC7A6OS, PRMT7, CYB5B, DDX19B, ENSG00000260537, DHX38, TXNL4B,
ZFHX3-AS1, RFWD3, TMPOP2, WDR59, CFDP1, AC009163.7, HSBP1, CDH13-AS2, ENSG00000288849, FBXO31, MAP1LC3B, ZNF778, ZNF778-DT, VPS53, INPP5K, PITPNA-AS1, AC135178.4, KRABD2, COPS3, AKAP10, SSH2, ZNF207, MIR632, WIPF2, CCR7,
DNAJC7, HROB, KIF18B, ENSG00000267334, GOSR2, ENSG00000261886, ENSG00000262633, MRPL27, EME1, VMP1, PTRH2, LIMD2, PSMC5, FTSJ3, PRKAR1A, SLC39A11, VCF1, MTNAP1, NT5C, ENSG00000279035, RECQL5, SAP30BP, H3-3B, MRPL38, TBC1D16,
CCDC40, RNF213, SLC38A10, AC139530.1, ENSG00000262660, MRPL12, ENSG00000262001, LDLRAD4, RNMT, MIMS1, SLC39A6, ENSG00000288917, ELP2, RPL17-C18orf32, RPL17, SNORD58B, CNDP2, AC015819.2, PTGR3, RNF126, POLR2E, C19orf25, AC012615.1, LMNB2, LINC01775,
GADD45B, ENSG00000288906, TLE5, MRPL54, DAPK3, YJU2, ENSG00000280247, ZNF557, MBD3L3, UBL5, ENSG00000196826, ZNF564, RNASEH2A, RAD23A, IL27RA, AC022098.2, AP1M1, AC020911.3, MRPL34, REX1BD, ZNF43, URI1, COX6B1, U2AF1L4, ENSG00000188223,
PSENEN, ENSG00000267120, SDHAF1, ZNF790, ZNF383, ZNF573, ENSG00000267422, SIPA1L3, WDR87, TSLIG3C, MAP4K1, CAPN12, RINL, GMFG, ENSG00000290031, ZNF780B, ZNF780A, AC005614.1, ENSG00000269749, RAB4B, ENSG00000171570, ARHGEF1, CIC, ERCC1, IRF2BP1,
GRWD1, CYTH2, LOC105372430, PIH1D1, PNKP, ENSG00000269388, LINC01530, ZNF528, ZNF528-AS1, PRPF31, TFPT, HSPBP1, RPL28, ZNF579, ZNF865, ZNF470, ZNF470-DT, ZNF547, TRAPPC2B, ENSG00000268133, ZNF548, ENSG00000269533, ZNF17, ZNF134, ZNF551,
ENSG00000269026, UBE2M, ENSG00000267858, TRAPPC12, TAF1B, RDH14, HS1BP3, SLC5A6, ATRAID, MRPL33, EHD3, SPAST, STRN, FBXO11, LOC100506235, B3GNT2, AFTPH, ENSG00000260101, LINC01829, ETAA1, AC017083.1, PCBP1-AS1, MCEE, MPHOSPH10, GCFC2,
AC005034.6, PDCL3, RPL31, AC016738.1, SLC67A2, TMEM182, LIMS1, EPB41L5, CLASP1, NIFK-AS1, SFT2D3, VMA22, IMP4, UBXN4, DARS1, DARS1-AS1, TANK, ENSG00000224467, PPIG, AC079305.1, COQ10B, NDUFB3, HYCC2, CASP8, CARF,
WDR12, METTL21A, PLEKHM3, PIKFYVE, XRCC5, RNF25, STK36, SP140L, CAB39, DIS3L2, UBE2F, UBE2F-SCLY, STK25, ENSG00000289555, CSNK2A1, ENSG00000256566, PCED1A, VPS16, LINC00652, LCDR, CFAP61, CRNKL1, BCL2L1, UQCC1, MROH8
